Cell type: Nodal-ventricular (n-v) transitional cells, Heart
Species: Mus musculus
Database: singleCellBase
Papers: Using Gjd3-CreEGFP Mouse to examine atrioventricular node morphology and composition
Tissue: Heart

Markers, PMID 30765799 (1):
Myl2
